# retina layer formation

Organism: Danio rerio
Source: Gene Ontology annotations
Aspect: biological process
Evidence codes: IGI genetic interaction; IMP mutant phenotype; ISS sequence or structural similarity

The process in which the vertebrate retina is organized into three laminae: the outer nuclear layer (ONL), which contains photoreceptor nuclei; the inner nuclear layer (INL), which contains amacrine, bipolar and horizontal cells; and the retinal ganglion cell (RGC) layer. Between the inner and outer nuclear layers, the outer plexiform layer (OPL) contains connections between the photoreceptors and bipolar and horizontal cells. The inner plexiform layer (IPL) is positioned between the INL and the ganglion cell layer and contains the dendrites of RGCs and processes of bipolar and amacrine cells. Spanning all layers of the retina are the radially oriented Mueller glia.

Genes annotated directly (38):
- dusp26 (dual specificity phosphatase 26): acts upstream of or within, IMP PMID:28701747
- adamts10 (ADAM metallopeptidase with thrombospondin type 1 motif, 10): acts upstream of or within, IMP PMID:36148008
- dctn1a (dynactin subunit 1a): acts upstream of or within, IGI with ZFIN:ZDB-GENO-090608-5 PMID:18805097; IMP PMID:18805097
- gmds (GDP-mannose 4,6-dehydratase): acts upstream of or within, IMP PMID:21060795
- cdk5r1b (cyclin dependent kinase 5, regulatory subunit 1b (p35)): acts upstream of or within, IGI with ZFIN:ZDB-MRPHLNO-090106-2, ZFIN:ZDB-MRPHLNO-090106-4 PMID:18753621; IMP PMID:18753621
- rp2 (RP2 activator of ARL3 GTPase): acts upstream of or within, IMP PMID:21282572
- tapt1a (transmembrane anterior posterior transformation 1a): acts upstream of or within, IGI with ZFIN:ZDB-GENO-240814-1 PMID:36697720
- ipo13b (importin 13b): acts upstream of or within, IMP PMID:29700284
- gfap (glial fibrillary acidic protein): acts upstream of or within, IMP PMID:39471354
- popdc1 (popeye domain cAMP effector 1): acts upstream of or within, IMP PMID:24741362
- sema4aa (sema domain, immunoglobulin domain (Ig), transmembrane domain (TM) and short cytoplasmic domain, (semaphorin) 4Aa): acts upstream of or within, IMP PMID:22956603
- bbs9 (Bardet-Biedl syndrome 9): acts upstream of or within, IMP PMID:22479622
- reep6 (receptor accessory protein 6): acts upstream of or within, IMP PMID:24691551 | involved in, IMP PMID:24691551
- foxn4 (forkhead box N4): involved in, ISS
- cep76 (centrosomal protein 76): acts upstream of or within, IMP PMID:41105778
- atoh7 (atonal bHLH transcription factor 7): acts upstream of or within, IGI with ZFIN:ZDB-GENO-090608-5 PMID:18805097; IMP PMID:18805097; IMP PMID:29877567
- dnmt3bb.2 (DNA methyltransferase 3 beta, tandem duplicate b.2): acts upstream of or within, IMP PMID:19946145
- top2b (DNA topoisomerase II beta): acts upstream of or within, IMP PMID:21610027
- wfs1a (Wolfram syndrome 1a (wolframin)): acts upstream of or within, IMP PMID:34650143
- bbs4 (Bardet-Biedl syndrome 4): acts upstream of or within, IMP PMID:41105778
- egr1 (early growth response 1): involved in, IMP PMID:30924555
- cdhr1a (cadherin related family member 1a): involved in, IMP PMID:30924555
- gle1 (GLE1 RNA export mediator): acts upstream of or within, IGI with ZFIN:ZDB-GENO-210330-4, ZFIN:ZDB-MRPHLNO-120406-2, ZFIN:ZDB-MRPHLNO-120406-3 PMID:32460013; IMP PMID:32460013
- tapt1b (transmembrane anterior posterior transformation 1b): acts upstream of or within, IGI with ZFIN:ZDB-GENO-240814-1 PMID:36697720
- rx1 (retinal homeobox gene 1): acts upstream of or within, IMP PMID:19210961
- lamb4 (laminin subunit beta 4): involved in, IMP PMID:30924555
- tatdn1 (TatD DNase domain containing 1): acts upstream of or within, IMP PMID:23187801
- abhd12 (abhydrolase domain containing 12, lysophospholipase): acts upstream of or within, IMP PMID:27890673
- tbcd (tubulin folding cofactor D): acts upstream of or within, IMP PMID:27807845
- cep290 (centrosomal protein 290): acts upstream of or within, IMP PMID:34155518; IMP PMID:35692607
- wrap73 (WD repeat containing, antisense to TP73): acts upstream of or within, IMP PMID:33693649
- wfs1b (Wolfram syndrome 1b (wolframin)): acts upstream of or within, IMP PMID:34650143
- lhx1a (LIM homeobox 1a): involved in, ISS
- xirp1 (xin actin binding repeat containing 1): involved in, IMP PMID:30924555
- rpgrb (retinitis pigmentosa GTPase regulator b): acts upstream of or within, IMP PMID:19955120
- poc1b (POC1 centriolar protein B): acts upstream of or within, IMP PMID:26188096
- dnmt1 (DNA methyltransferase 1): acts upstream of or within, IMP PMID:19946145
- toporsa (topoisomerase I binding, arginine/serine-rich a): acts upstream of or within, IMP PMID:21159800 | involved in, IMP PMID:21159800

Identifier: GO:0010842
Synonyms: retinal lamination; retinal layer formation
Parent terms: is a anatomical structure formation involved in morphogenesis; part of neural retina development; part of retina morphogenesis in camera-type eye
